Organism: Saccharomyces cerevisiae S288C
Source: Alliance of Genome Resources disease annotations
Evidence codes: IEA electronic annotation

Associated genes (4):
- CTA1 (catalase A): marker via orthology, IEA based on Cat (Rno)
- CTT1 (catalase T): marker via orthology, IEA based on Cat (Rno)
- SOD1 (superoxide dismutase SOD1): marker via orthology, IEA based on Sod1 (Rno)
- SOD2 (superoxide dismutase SOD2): marker via orthology, IEA based on Sod2 (Rno)

Further genes annotated to more specific terms (6):
CAK1, GLR1, CDC28, HOG1, TOR2, TOR1

Disease: cystitis
A bladder disease that is characterized by inflammation of the bladder.
Identifier: DOID:1679
Synonyms: Cystitides
Parent terms: is a bladder disease
Child terms with annotated genes: hemorrhagic cystitis (1); interstitial cystitis (5)
